# peeling skin syndrome 2

Organism: Homo sapiens
Source: Rat Genome Database disease ontology annotations
Evidence codes: EXP inferred from experiment; IAGP association of genotype and phenotype

A peeling skin syndrome that has material basis in homozygous or compound heterozygous mutation in the TGM5 gene on chromosome 15q15.2.

Genes annotated directly (1):
- TGM5 (transglutaminase 5): EXP from CTD; IAGP from ClinVar; IAGP from OMIM; 5 more

Identifier: DOID:0070521
Synonyms: acral peeling skin syndrome; APSS; peeling skin syndrome, acral type; PSS2; TGM5-RELATED CONDITION; TGM5-RELATED DISORDERS
Parent terms: is a peeling skin syndrome
